dicarboxylic acid transmembrane transporter activity
Homo sapiens, Harmonizome dataset GO Molecular Function Annotations 2015

Catalysis of the transfer of dicarboxylic acids from one side of the membrane to the other. A dicarboxylic acid is an organic acid with two COOH groups. (Gene Ontology, GO_0005310)

Link: http://amigo.geneontology.org/amigo/term/GO:0005310
Set type: molecular function

Genes (24):
SLC1A5, SLC25A22, SLC13A3, SLC26A8, SLC1A1, SLC1A2, SLC1A3, SLC25A12, SLC1A4, SLC25A11, SLC1A7, SLC38A7, SLC25A13, SLC26A7, SLC17A6, SLC7A11, SLC13A5, SLC1A6, SLC13A2, SLC26A6, SLC26A1, SLC17A8, SLC17A7, SLC25A10
